Organism: Caenorhabditis elegans
Source: Alliance of Genome Resources disease annotations
Evidence codes: IEA electronic annotation

Associated genes (2):
- vps-13D (Ricin B-type lectin domain-containing protein): implicated via orthology, IEA based on VPS13D (Hsa), Vps13D (Dme)
- vps-13A (Vacuolar protein sorting-associated protein 13): implicated via orthology, IEA based on VPS13 (Sce)

Disease: autosomal recessive spinocerebellar ataxia 4
An autosomal recessive cerebellar ataxia characterized by ataxic gait with spasticity, hyperreflexia of the lower limbs, and mitochondrial defects that has material basis in homozygous or compound heterozygous mutation in the VPS13D gene on chromosome 1p36.22-p36.21.
Identifier: DOID:0111611
Synonyms: autosomal recessive cerebellar ataxia-saccadic intrusion syndrome; SCA24; SCAR4; SCASI; spinocerebellar ataxia 24; spinocerebellar ataxia with saccadic intrusions
Parent terms: is a autosomal recessive cerebellar ataxia
